abnormal nest building behavior
Mus musculus, Mouse Genome Informatics, Mammalian Phenotype annotations of single-gene genotypes

deviation from the usual behavior of nesting animals to build sleeping nests out of any available materials, or of nesting animals to build nests to protect offspring

Identifier: MP:0001447
Synonyms: abnormal nest building behaviour
Parent terms: is a abnormal parental behavior

Genes whose perturbation gives this phenotype (43):
- Adcy3 (adenylate cyclase 3): Adcy3<tm1Drs>/Adcy3<tm1Drs> PMID:26868444
- Atp13a2 (ATPase type 13A2): Atp13a2<tm1Pjsch>/Atp13a2<tm1Pjsch> PMID:23393156
- Bdnf (brain derived neurotrophic factor): Bdnf<tm1.1Tmiz>/Bdnf<+> PMID:32492978
- Bex3 (brain expressed X-linked 3): Bex3<em1Jjcar>/Bex3<em1Jjcar> PMID:33100228
- Cacng8 (calcium channel, voltage-dependent, gamma subunit 8): Cacng8<tm1Ran>/Cacng8<tm1Ran> PMID:34099816; Cacng8<tm1Ran>/Cacng8<+> PMID:34099816
- Camk2b (calcium/calmodulin-dependent protein kinase II, beta): Camk2b<tm1.1Ics>/Camk2b<tm1.1Ics> PMID:25127391
- Cdkl5 (cyclin dependent kinase like 5): Cdkl5<tm1.1Joez>/Y PMID:23236174
- Cntnap2 (contactin associated protein-like 2): Cntnap2<tm1Pele>/Cntnap2<tm1Pele> PMID:21962519
- Crebbp (CREB binding protein): Crebbp<tm2Pkb>/Crebbp<tm2Pkb> PMID:26730956
- Crtc1 (CREB regulated transcription coactivator 1): Crtc1<Gt(XK522)Byg>/Crtc1<Gt(XK522)Byg> PMID:22592058
- Dgcr8 (DGCR8, microprocessor complex subunit): Dgcr8<Gt(XG058)Byg>/Dgcr8<+> PMID:23719809
- Dvl1 (dishevelled segment polarity protein 1): Dvl1<tm1Awb>/Dvl1<tm1Awb> PMID:9298901
- Gabrb3 (GABRB3, gamma-aminobutyric acid type A receptor subunit beta 3): Gabrb3<tm1Geh>/Gabrb3<tm1Geh> PMID:17983671
- Gabrd (gamma-aminobutyric acid (GABA) A receptor, subunit delta): Gabrd<tm1Geh>/Gabrd<tm1Geh> PMID:18667149
- Gpr88 (G-protein coupled receptor 88): Gpr88<tm1.2Ics>/Gpr88<tm1.2Ics> PMID:26188600
- Gprasp2 (G protein-coupled receptor associated sorting protein 2): Gprasp2<tm1.1Jpe>/Y PMID:30926797
- Grin1 (glutamate receptor, ionotropic, NMDA1 (zeta 1)): Grin1<tm1.1Phs>/Grin1<+> PMID:10729336
- Gtf2ird1 (general transcription factor II I repeat domain-containing 1): Gtf2ird1<Tg(Alb1-Myc)166.8Sst>/Gtf2ird1<Tg(Alb1-Myc)166.8Sst> PMID:22652393
- Hivep2 (human immunodeficiency virus type I enhancer binding protein 2): Hivep2<tm1Sis>/Hivep2<tm1Sis> PMID:23389689
- Hmga2 (high mobility group AT-hook 2): Hmga2<em1Sson>/Hmga2<em1Sson> PMID:34878116
- Hnf4g (hepatocyte nuclear factor 4, gamma): Hnf4g<tm1Dgen>/Hnf4g<tm1Dgen> PMID:16945327
- Iglon5 (IgLON family member 5): Iglon5<em1(IMPC)Mbp>/Iglon5<em1(IMPC)Mbp> PMID:38370417
- Kalrn (kalirin, RhoGEF kinase): Kalrn<tm2.1Npl>/Kalrn<tm2.1Npl> PMID:23116210
- Kcnt1 (potassium channel, subfamily T, member 1): Kcnt1<em8Frk>/Kcnt1<em8Frk> PMID:33113364; Kcnt1<em1Pqt>/Kcnt1<em1Pqt> PMID:36173683
- Lrrc7 (leucine rich repeat containing 7): Lrrc7<tm1.1Mabk>/Lrrc7<tm1.1Mabk> PMID:22072671
- Mecp2 (methyl CpG binding protein 2): Mecp2<tm1Bird>/Y PMID:18321864
- Myt1l (myelin transcription factor 1-like): Myt1l<em1Mwer>/Myt1l<+> PMID:35538503
- Ndufs4 (NADH:ubiquinone oxidoreductase core subunit S4): Ndufs4<tm1.1Rpa>/Ndufs4<tm1.1Rpa> PMID:20534480
- Npas3 (neuronal PAS domain protein 3): Npas3<tm1Ewb>/Npas3<tm1Ewb> PMID:16190882
- Nrxn1 (neurexin I): Nrxn1<tm1Sud>/Nrxn1<tm1Sud> PMID:19822762
- Pah (phenylalanine hydroxylase): Pah<em1Skym>/Pah<em1Skym> PMID:33790381
- Pex5l (peroxisomal biogenesis factor 5-like): Pex5l<tm1.1Chet>/Pex5l<tm1.1Chet> PMID:21593326
- Ptprf (protein tyrosine phosphatase receptor type F): Ptprf<tm1Wjh>/Ptprf<tm1Wjh> PMID:15302123
- Scn1a (sodium channel, voltage-gated, type I, alpha): Scn1a<tm1Wac>/Scn1a<+> PMID:22914087
- Sh3rf2 (SH3 domain containing ring finger 2): Sh3rf2<tm1Zhxu>/Sh3rf2<+> PMID:30540932
- Shank2 (SH3 and multiple ankyrin repeat domains 2): Shank2<tm1Mgle>/Shank2<tm1Mgle> PMID:22699620
- Shank3 (SH3 and multiple ankyrin repeat domains 3): Shank3<tm2.1Bux>/Shank3<tm2.1Bux> PMID:30302388; Shank3<tm2.1Bux>/Shank3<+> PMID:30302388
- Snap91 (synaptosomal-associated protein 91): Snap91<tm1.1Tmar>/Snap91<tm1.1Tmar> PMID:26412491
- Tuba1a (tubulin, alpha 1A): Tuba1a<Jna>/Tuba1a<+> PMID:17218254
- Ube3a (ubiquitin protein ligase E3A): Ube3a<tm1Yelg>/Ube3a<+> PMID:25866966
- Ube3b (ubiquitin protein ligase E3B): Ube3b<tm1a(EUCOMM)Hmgu>/Ube3b<tm1a(EUCOMM)Hmgu> PMID:30808755
- Usp46 (ubiquitin specific peptidase 46): Usp46<CS>/Usp46<CS> PMID:19465912
- Vrk3 (vaccinia related kinase 3): Vrk3<Gt(YTA189)Byg>/Vrk3<Gt(YTA189)Byg> PMID:28899869
